Gene set: H3K27me3 CD14-positive monocyte hg19 (part 1 of 2)
Species: Homo sapiens
Database: Enrichr library ENCODE Histone Modifications 2015
Set type: genes marked by a histone modification in a cell type, from ChIP-seq
Resource: http://genome.ucsc.edu/ENCODE/downloads.html

Genes (3443):
SFTA3 NUDT10 CYP11A1 XKRX DUSP26 TANC1 BAGE4 HOXA2 CALB2 SLC19A3 APOH ARHGAP44 JPH3 NPR3 F2RL3 MANSC1 PFN2 KIRREL1 PDHA1 TRPA1 CHST4 SYAP1 C6orf118 MEGF10 MACROH2A2
UNC80 KCNJ5 LINC02872 HAPLN3 GSDME ASPDH DENND5B IGFL4 PCDHA11 C1QTNF7 SACK1B NOL3 HSPB3 ZP2 FOXR1 GPR153 EMX2OS CYGB SCGB1D4 LOC100128531 TFPI2 DUOXA2 RHOV AGBL4 CEP70
LOC440040 CSPG5 MPV17L MYF5 PCDHGC3 COL16A1 SYBU TAGLN SLC3A2 PLEKHA6 PON1 COL6A5 PLA2G7 ASAH2B PEG10 ZNF777 CHRM1 CARTPT ECT2L TNFRSF4 SPATA18 KIFC3 LOC100144602 KCNJ3 AP1M2
LRRTM3 CCDC126 CXorf58 PPP1R17 NPFFR1 KCNH8 ADAMTSL1 COMP BEX2 RLN2 CPT1C BCLAF3 FLJ46066 MSANTD3 TSHZ2 MMP23A AMOT CPNE4 CCL11 LINC03147 FST PPFIA2 ANKRD33B OR7A10 ELOVL7
BASP1-AS1 PTPRN2 COX6A2 PROM1 HMGA2 MIR618 RND3 SH2D4A KIRREL3-AS3 TMEM132E HYDIN TNFRSF11B LOC643037 EDNRA SHC3 EGFEM1P FSTL5 TBX21 ACSS3 LINC00475 LOC255480 HSPB2-C11orf52 SERTAD4-AS1 WFIKKN2 FBLL1
SCN4B LSR LOC100506801 GNGT1 CLXN CRHBP NFATC4 SRD5A2 MIR424 PELO ACVRL1 NAALAD2 PCSK9 ECRG4 GRIA2 FAM3B MTNR1B DIRAS1 SERTM1 MYO7A FXYD7 TMEM277P ASB2 NT5C1A LOC442497
SLC10A4 NOTUM TRIM71 HCAR1 SSTR2 EVA1C TBX5 CLEC2L LOC285548 ROBO2 GALNT16 LCE2A LOC729264 PCDHA12 LOC285972 TCL6 EFNA5 NODAL SNCA SNAR-G2 TRABD2A CCDC40 NDNF RBP7 GREM2
ECHDC2 SIDT1 NPPB TDRD5 PLCD4 LILRB5 LOC100132987 LRFN2 TRMT9B RGMA FAM110B CLDN12 GPR143 CD200 VSIG2 TMCC2 MIR9-2 KLC3 PPP1R3G NDST3 CERCAM DZIP1 FAM169A VWF VWA8
IQCJ MIER2 KISS1R POMC EFHB ANKRD34C CIBAR1 CIMIP2C LRP2 CFAP90 KLRG2 GFRA1 DEFB126 AHCY MIR4453HG LINC01235 MAL2 CA4 HCG4 CLDN3 MEIOC SOX11 BSPH1 GRAMD2A STOML3
TLX1 IFNA7 CYP2U1 GLRB HAS2-AS1 CDCP1 ADAM23 BGN ACOT4 TMEM237 ENTPD8 NCAM1 CBLN4 TRIM67 IHO1 ARHGEF12 PLS3 ADAMTS20 NKX6-1 ZNF391 EBF2 OR6C76 SLC6A17 PCDHA2 FAM107A
ZNF883 FAM133A COL4A4 IFNA22P RXFP2 ALPK2 HOXA7 KCP CLIP3 HTR5A C1QTNF1 PDE1C MIR320B1 PLIN5 IGSF9 MIR4497 SNORD123 RNF152 RHOJ CDH2 FLJ32063 ASGR1 LOC646999 HPYR1 RET
TPH2 CELF4 BHMT2 SLC16A9 LOC400084 ZBTB16 SHH PABPC4L ZNF385D NUP58 LOC285547 IFNA13 OR6C68 FLRT2 KRT81 SP9 NPTX2 SNAP29 ADCYAP1 NUP62CL LOC286189 LINC01548 ZNF239 KHDC3L GJD2
SEMA6D KIRREL2 KCNH1 CNTNAP1 RSPO2 FAM218A PSKH2 CALY NAT14 FNBP1L HEY1 NKRF GLP1R FBXL2 KRR1 HELT FMNL2 GARIN2 CMTM2 ADGRL4 F2R KCNK10 CACNA1B C1QTNF2 MIR548AE2
PCAT19 FREM3 CRMA RAET1L ELOVL4 ANGPT2 AMN USH1C MEF2B GPX5 TAGLN3 ZC4H2 CALCR NEUROG1 EHD2 NPBWR1 BTBD17 LOC100506068 SLC16A8 MCHR1 ARHGAP20 CYP2A6 NRSN2 GJB3 KCNF1
BPIFC SPIB NEUROG2 HOATZ PTCH2 CRCT1 LYPD6B ARHGAP36 SGCZ P3H3 TEKTL1 DNAJB11 ASCL4 CIMIP1 EFEMP1 DBX2 LVRN RHBDL3 PRRT3 PRXL2A FBLN2 NACA2 PLA2G3 H1-0 FERMT2
HLA-L EPCAM XPC BMP2 SLC30A3 GIPR ID4 ABHD12B TSKU CCDC85A DGKI DPY19L2P4 LOC100287792 LINC00336 MIR572 MEDAG ZNF154 H4C4 NHSL1 SCUBE3 CCDC68 HAPLN4 CXXC1P1 LOC643387 SRC
EVA1B CDX2 OLFML2A LRTM2 PMP22 SDR16C5 TTC34 PABIR2 FAM186B TTLL9 VSTM4 LINC01551 JAKMIP1 RAET1G LAS1L MMP15 MIR217 BACE2 PPCS C1QL3 GALNT18 FYTTD1 BDNF CLDN1 MATN3
APOB TBC1D30 LOC400940 DNAH9 PNPLA3 SYN1 MIR3131 LAMC2 DSG2 CES1P1 SGCG XDH CCL20 FAM171B REC8 DPP4 HPGD SH3PXD2A GAL3ST3 NCAN NR4A1 RNF222 GP5 ANKRD53 SMOC1
LOC100129845 SLC35D3 ARTN OVGP1 PCDH17 CHRNB2 STK32A ANKRD20A8P RIMS2 LOC100507240 HEPACAM2 MGC2889 FCRLB PRSS3 GLIS1 DNAJC22 ATP2C2 NCCRP1 BAGE RPRM MOXD1 MAP1A FGF4 PSD NHSL2
PGM5-AS1 EBI3 AKAP3 OR1J2 LOC646498 CEACAM20 BIK HACD1 AKR7L PIWIL3 KLHDC7B GDF3 ENO2 GSTT1 KIAA1586 STK33 CYP26B1 CFAP46 SAA2 VWA2 UNC93A IL6 RAMP1 ADORA2A LOC100190940
LGALSL POU3F4 GALNT13 DGCR5 GPR158 RAB38 NTSR2 IQSEC3 RAB8A RIMS1 HSPB1 DNAJC6 RIPPLY3 GOLT1A LIPG LINC00327 LAMA1 PDLIM1 IGFL1 EGR2 MIR210HG CADM2 FZD3 SHTN1 LBP
MIR4500HG ADRA2C TAFA5 SLC27A2 MTCL3 PCDHB1 ADAM22 PHOX2B FBXL7 NADSYN1 ADCY3 AFDN-DT GPR63 TMC5 CKM EGFR LOC100506409 KLHL35 CHN2 NTRK2 FNDC11 PLPP3 OSBPL6 OR14I1 ADCY5
PCDHB11 DYDC1 ARHGAP42 GRIN3A FOXD3 CERS3 MYCN FRMPD4 VSIG10L ACTA1 SORCS1 IZUMO1 B3GNT3 USP9X MIR4710 SDC1 ERRFI1 SH3BGRL2 LOC100192426 SYNGR3 FAM181B SPRED3 CDK15 LOC100270746 NEFH
SRPX NRP2 DMGDH LEF1 KLHL10 TMEM184A SELENOM CPEB1 LOC100129794 HRH3 PPP2R3A MIR4291 SLC6A15 CCDC181 CMKLR2 NOVA1 FOXD2 LRRC14B TWIST1 FN3K FGF11 COCH PPP1R2B WSCD2 RASAL1
NMBR UBA1 MIR4795 GGACT SLC2A14 PRDM16-DT RAB37 PRRX2 ADAMTS12 KLK7 C2CD4C TNNT1 UMOD SLC35F3 PLA2G1B ZCCHC14 RASD2 TACR3 ANGPT4 FOXO4 MATN2 TRIM17 DLEU7 SLC12A2 PRDM12
SV2A NTNG1 ADAMTS14 JCAD SHISA2 TRPM6 LOC100288428 KCNK15 PXDC1 CDKN2A-AS1 SUGCT CNNM1 CADM1 SYT1 DLX1 QRFPR RAB6D NRSN1 LOC100288748 CACNG6 TFAP2C GPR26 LNX1 THRA LOC730441
LRFN3 CYP4Z1 SLC22A23 INSYN1 HS3ST1 RGCC SULT4A1 MIR210 HS3ST6 PDZRN4 LMX1A GRIN1 ZFP37 FAM89A ZNF711 LOC100192378 TMEM235 PP14571 SFRP2 NRP1 WDR44 CABCOCO1 CCBE1 RASGRF1 CD70
LHCGR CKMT2 MTLN SRSF12 LOC646862 CASZ1 CCR10 MAGI2-AS3 NPY2R BSX DPYSL4 ADCY1 WNT2 KCNN2 BAIAP3 SYNJ2 GABPB1-IT1 STC1 TGFB2 LINC01512 TIMP4 LEFTY1 PRSS33 SHE MCF2L-AS1
MIR3908 ONECUT2 ETV2 WASF3 DEFB125 LOC84856 LINC00574 COL23A1 GATA6 PODN SPOCK3 GABRQ ASAP1 GRM3 GPR142 MIR1471 ASPG GRB7 NKX2-6 CCL17 TCF7 RUFY2 SEL1L2 CNTFR GLYATL1
FAM184B PRR15 LRRC24 PTGDR ASPHD1 ZNF608 EPN3 ANKRD26P3 LOC254559 SPTLC3 BARHL2 CYP7B1 CIMAP1D TCEAL7 WNT3 EFHC2 SOX21 TMEM255A PTPRN LGR5 RAB6B TXNRD3 PCDHA6 RAB6C PHTF2
CAP2 SMOC2 AQP5 RARRES1 EML2 MEOX1 NGF CCDC70 SYNE4 NDST4 TMEM221 SH2D5 GZMM TNFRSF6B ATXN8OS SHROOM3 MEIS2 GNMT FBXO17 KCNIP4 ADAMTS19 CATSPERZ B4GALNT1 SIX1 CAMSAP2
EMILIN3 L3MBTL1 GPR20 RTKN MAMLD1 LOC113230 MMP23B CSMD2 ZBTB8A TDRD10 LHFPL4 PRTG COL5A3 WDR86 MIR208A TREML1 MGC16703 YAP1 MIR4634 GABRR3 RHPN2 ITPR3 COBL OLFM3 PTGER3
FOXI3 SLC5A7 EPOR PCSK1 SLC38A4 PARP1 OR8B4 TRPC3 KDF1 ICA1 DLK2 LOC100506421 ZNF853 KLHL3 PDE8B PACSIN1 OBSCN PCDH19 LOC284080 R3HDML CCDC8 PPL TLCD5 CADPS GNAS
SEC14L3 HCN2 LOC339822 GLYCAM1 NUDT11 LOC253962 GJB2 LRRC3B SOX17 MIR4780 FAM135B LOC100128264 LOC100507003 ANKRD1 RBM20 GFRA2 GUCY1A2 SCGB1C1 HOXC12 TRNP1 LOC100498859 MSX2P1 KCTD1 ZNF507 SNORD114-21
FBLIM1 SPRR4 CLDN5 PEX5L SFMBT2 HCRTR1 HAMP ZNF878 FSTL3 ANKRD13B IFNA6 PRM3 NRIP2 THSD7A PLAAT1 STEAP3 ANK3 TPST1 SP5 IL12RB2 SHC4 PLEKHH2 PRSS41 ZNF560 IL11
ARX IFIH1 ALX1 CH25H OR6K6 KLF12 C20orf202 CEP76 CCN3 ZBTB42 FERMT1 GRIP2 CUX2 ISLR2 CSPG4 GPR150 GABRA4 SH3GL3 BDKRB2 OPRM1 SH2D3A CYP1A1 CWH43 DNAJC5G SLC17A8
LOC100506451 ETNPPL ALG1L2 B4GALNT3 MIR889 LOC100507346 DUSP28 SH3YL1 CCNO LOC284578 WNT10B WNK2 DTD2 BOK THSD1 CAVIN3 KCNK9 RNF207 ZDHHC8BP PYDC1 ZNF483 LOC389332 STARD8 EPHX3 NEXMIF
ARSI LAMC1 ENPP1 GPR62 KCNS1 PTENP1 BEAN1 LCN10 CXADR CDKL1 DEFB121 ABCC13 NCALD GZMA C1orf54 INHA DPPA4 NEXN FAM201A FUT9 ANKRD29 OR4K13 SLC26A10P SEC13 LINC00511
IGFBP6 NFE2L3 SIX6 TMEM215 KCNMB2 LOC339166 FBLN7 TMEM74B CDH6 SLC9A6 LINC00028 FOXL2NB FLJ35024 GPC1 TG FAT4 ANKS4B GJC1 LHX4 KRT19 NCMAP OPRK1 LOC100506368 MIR3621 CCDC183
GPR21 GSTM5 SNHG1 CDH24 IRX5 SGCE PLPPR1 LOC100132526 ITGB8 DRGX GPR78 SOX3 CGREF1 LOC338651 PCDHGB8P NELL1 PDX1 WRAP73 CCDC80 RNF126P1 PLAC9 SPRY2 FBXW8 GABRG2 SPRR1B
OR10H4 ADAM12 SIK1 CYP27B1 RERG STUM LOC648809 IGFBP5 C2CD4D PRTFDC1 LOC100506939 NPY6RP YPEL4 EBF4 AASS STMN3 MT1A SSTR1 FBLN5 CYP27C1 LOC440131 CDC42EP5 TMEM209 SLC7A14 BICDL2
FXR1 FIGN NWD2 AARD GHSR CFAP73 ADCY4 SACK1G FADS1 WT1-AS SLC35F2 DRC11 ALDH1L1 MTREX MAP7D2 GPRIN3 PCDHA9 CNTNAP3B LRRIQ1 AMOTL1 LOC283332 PDPN MCHR2 DISP2 NPM2
COL27A1 TRPC4 EXOC3L2 MAGED1 PLA2G2A NRG2 CNFN LOC100289656 MOCS1 RHCG IL36G RASIP1 TNFRSF19 MIR193A FOXD1 SEC31B AVP ZNF454 SYT9 RASSF8 NID1 CYTL1 FAM13C BACH2 LOC100506779
CCDC158 TMEM130 HAR1B TEKT2 KISS1 NRG3 SLC44A3 LAMP3 GRM5 OXTR FGF1 PROK1 MTMR9LP CMTM3 KIAA1671 CAMK2A MIR4277 ZNF438 MINAR1 CTNND2 FRMD4B MIR152 EPHA6 TLE1 COX6B2
PPP4R4 WDR87 ANO9 MIR4252 SST MIR1179 DSEL LMOD1 KLHL34 SLC9B2 COL4A6 S1PR5 PPP1R14A PROP1 DPEP3 CMTM8 KLHL32 OR7C1 NR0B1 LOC286002 LOC283299 LOC285796 FZD4 BMPR1B BCOR
ADCY6 KRTAP10-8 MAP3K15 AS3MT OLIG2 MIR4678 GP1BB CA8 LURAP1 PAMR1 MMP28 LOC732275 CGB7 LTF OTP XK GABRA2 AOC1 CFAP161 BTG3 SERP2 DYNAP CASR IGF2-AS KCNH2
C11orf96 UGT1A8 C12orf56 PCDHB17P MESP2 MIR4666A MFAP5 NEUROD1 ABCG2 GALR1 KLK8 FZD10-AS1 TSPAN12 SYDE2 ATOH1 BAGE2 XKR4 VWCE MAMDC2 MCOLN3 LCK MAL LINC00685 NKAIN3 ARMC3
MIR9-3 LMTK1 PRAP1 GLIS3 KCND1 SPIRE2 TMOD1 TMEM198 ANKRD30BL LOC149086 TMEM63C NRAP KCNB2 IGLL1 NPR1 KRAS FGF13 LOC100130148 SCNN1G LOC285375 FITM2 KRTAP5-10 ST8SIA3 TCF24 TRPV4
SLC22A25 PHKA2 ARAF NWD1 LOC283731 CRLF1 LOC389493 MIR4262 CDC42BPB JPH2 HPDL EPOP ASIC4 KRT18P55 GEMIN8 ELAPOR2 HECTD2 KRT222 WNT7A TAL1 FLJ43390 FAM221B SERHL2 FABP2 MYH11
MSX2 KHDC1 VAT1L LOC646214 DES PEG3 ADGRL1 SLC32A1 SEMA3B CORIN FGFR4 SCAND3 NPVF CNTNAP5 ZIC5 CGB2 CD8B DNAJB8 FGF3 PKD1L2 LILRP2 WFIKKN1 LDLR OR1L8 MALL
HS3ST3B1 GPRASP1 B3GALNT1 NPB KCNQ5 LOC100128292 DUSP15 SLC2A11 NGB CRABP1 HMGB4 NTRK3 TEX47 NAP1L6P CFAP300 ARHGEF26-AS1 DHDH LYPD3 GDF6 MIMT1 USH1G PITX2 RAMP3 RTBDN KCNA1
ATP12A SYT4 PRKD1 PVALEF VSTM2A TNFRSF13C CSDC2 ZMYND12 PCLO IL12A RAPGEFL1 CPLX3 PGAM2 RPLP0P2 SYCP2L LINC00113 KLHL14 PPP1R1B B4GALNT2 DKK4 AEBP1 FNDC7 PCDHAC2 AMPH RPLP1
GUSBP5 DEFB128 ARSB PGBD1 HMSD CYP4F11 CPLX4 GJA10 SOWAHA LOC100127983 C6orf132 SHISA4 SIAH3 NDFIP2 HNF1B TMEM229A KCNG1 FGFR1 TM6SF2 PNMA2 COXFA4L2 IGF2BP3 UBE2QL1 PHLDA3 LOC494558
PPM1N UBE2Q2P2 RPL7L1 LOC153469 ELAVL2 SLC6A4 FBXO39 LOXL2 PYY KNDC1 FGF23 LOC728012 SORCS2 PCDHA10 CLTB TVP23A PAPPA LAMA4 ARHGEF26 MIR153-1 COL22A1 BMP8A NSG1 LMF1 PRLHR
CSNK1E GALNT8 KIAA0087 MYH2 ROPN1B FZD6 GLB1L3 NECAB1 DAW1 SMAGP ZNF215 TINAGL1 CSRP2 OR2W1 CDH18 RAB19 PROB1 CEL LOC100506757 FGF10 MARK2P9 ATP9A GABRA1 CLEC14A SLITRK5
SEMA3E ARHGAP6 KANK4 INSRR CCDC81 LOC147670 LGALS16 TMSB15A EPS8L2 SLC26A4 KCNT2 HEPACAM SLC16A12 CPNE5 DSC3 BCAT1 LYNX1 LOC100289019 ZDHHC23 SCGB3A2 DRD2 LAG3 AMER2 PLAAT5 TCEAL1
TLCD3B MIR595 EBF1 SLC4A10 PTN ANKS6 FAIM2 HMGN3 ERICH6B DKKL1 FBN1 TEX36 CHRNB1 NNAT LOC400891 GPR148 UMODL1-AS1 NBL1 TBX2 WWTR1-AS1 ST6GALNAC4 ZNF30 ADRA1A UBXN10 CUL4A
EPO CCDC74A MT1IP CCSER1 MAT1A LOC643923 HFM1 SP2 ASTN1 ACTC1 MIR4520-2 TRPM4 ACHE RTL4 HYMAI LAMA2 CXCL3 SVOP PAX7 CTNNA2 SHISAL2B DUOXA1 KANK3 ACTN3 NDRG2
LOC339529 CLGN ZNF334 GAL3ST4 PHYHIPL GAS2L1 SCG5 HSPA7 CDH15 HIVEP3 TCL1A OTOP2 HMGCLL1 LOC154822 GREB1L SCRT2 LINC02875 WNT9A TMEM132E-DT ABTB3 TCEAL4 LOC644189 SPIC SYNE1 SCT
RND2 TSPAN11 NHS FGF12 ADAM30 CARMIL2 GEM LRRC1 MGLL TOX3 STARD7 GRM6 CPT1B DCAF12L2 RCN1 HTR1E ZNF833P MIR554 IGSF9B HES3 CACNA1A SHD TMEM196 PROS1 TEX9
CYP2G1P ADAMTS9-AS2 ILDR1 BCL9L SLC5A1 CDC27 ADAMTS17 PCDHGA7 NOS1 EFNA3 LEP CAMSAP3 OSBPL10 RDH13 SERPINB7 NES SNX7 KLHDC7A C5orf52 MYZAP BASP1 TBXA2R SNCAIP FAM131B C6orf147
KHDRBS2 NOXO1 MIR4693 MICU3 ABCC6P2 CCDC152 LOC100130093 SPTBN1 EYA4 DLX5 MIR4792 COL12A1 KCNJ6 CYP4X1 LRRN2 CARD10 SMO MCC LOC400620 ANKRD31 STK3 POSTN MARCHF3 SGIP1 CTSLP8
TMEM272 MIR124-2 ADGRB3 PAQR5 LOC100131320 PRDM13 TLL2 FOXD4L1 ST6GALNAC2 PLEKHG1 MYBPC2 FABP9 BRINP3 MC5R TM4SF1 ASIC2 SDC2 EPHA10 LONRF2 LINC02249 NAE1 STYK1 CXCL6 ABCC6P1 SHC2
RGS7BP GPM6A GATA2 SOX30 SCD HAS1 SYNC GPX7 GABRE CCN2 ANKRD34B FLT1 FXYD6-FXYD2 FRZB LOC441177 LRRC10B NEFM IRS1 CACNG4 CLCN4 CDX1 AKAP12 NTF3 RAPGEF5 CLDN11
MIR663A STEAP1 SNHG28 LRP1B NLGN1 MIR4453 MAST4 MFSD2B ZNF862 RAB11FIP3 ZRANB2-AS1 RGS22 MMP10 FAM228A ZC3HAV1L MYO16 LINC01549 MT1JP TMEM128 PCDH8 KATNAL2 MIR4322 KRT7 PLXNA3 RBP1
RAB23 HCN4 LUZP2 PALM2AKAP2 CSMD3 PON3 INPP4B BAGE3 COL21A1 MEG3 LOC100288524 CDH8 AMPD1 OVOL1 LOC729177 SNPH GRIN2B DMRT3 MIR184 GPRASP2 GNG11 CIDEA LOC389023 LOC729966 AFF2
GSTM3 ANK1 SERPINA5 EFCC1 AIF1L SYT16 ADGRD2 COL9A2 DRD1 SLC16A11 LOC151174 SLC4A8 CIMAP1A PRPH SHISAL2A IL36R SCRT1 GFI1 SYPL2 SLC25A4 PAFAH1B1 TMEM233 TTC9 KRT18 AMER3
HES7 LOC100128811 ARB2BP FAAH UGT1A9 KLF5 GLDC CKB LOC641467 MYOCD PNCK EWSAT1 LOC100507588 LRRC8E MIR503HG DNASE1L2 ZNF300P1 SLC25A23 OR6C65 CFAP221 NTSR1 MIR34C POU2AF3 MEGF6 CACNA1D
INSM1 HACD3 FSIP2 MCF2L2 LOC100505806 SPINT4 PLPP4 CHST5 VAX2 ZNF232 CLPSL2 ST8SIA2 HRG RGS17 STMN4 MOGAT3 FARP1 DACT1 SNORD26 ANKRD55 ANO4 NALCN ASIC3 UACA CALCB
